Compound: Buflomedil
Species: Homo sapiens
Database: DSigDB
Evidence: ChEMBL activity

Targets (1):
- CYP2D6 (cytochrome P450 family 2 subfamily D member 6 (gene/pseudogene)): AC50 7943.28 nM; Potency 7943.3 nM
